TG(20:5(5Z,8Z,11Z,14Z,17Z)/20:3n6/o-18:0)
Homo sapiens, Harmonizome dataset HMDB Metabolites of Enzymes

Link: http://www.hmdb.ca/metabolites/HMDB55760
Set type: metabolite
Association: protein-metabolite associations by manual literature curation
Measurement: association by literature curation

Genes (34):
- APOA1 (apolipoprotein A1)
- APOA4 (apolipoprotein A4)
- APOA5 (apolipoprotein A5)
- APOB (apolipoprotein B)
- APOC3 (apolipoprotein C3)
- APOE (apolipoprotein E)
- CD36 (CD36 molecule (CD36 blood group))
- CEL (carboxyl ester lipase)
- CES1 (carboxylesterase 1)
- CETP (cholesteryl ester transfer protein)
- CPT1A (carnitine palmitoyltransferase 1A)
- CPT1B (carnitine palmitoyltransferase 1B)
- CPT2 (carnitine palmitoyltransferase 2)
- DGAT1 (diacylglycerol O-acyltransferase 1)
- DGAT2 (diacylglycerol O-acyltransferase 2)
- LIPA (lipase A, lysosomal acid type)
- LIPC (lipase C, hepatic type)
- LIPE (lipase E, hormone sensitive type)
- LIPF (lipase F, gastric type)
- LIPG (lipase G, endothelial type)
- LPL (lipoprotein lipase)
- MGLL (monoglyceride lipase)
- MOGAT1 (monoacylglycerol O-acyltransferase 1)
- MOGAT2 (monoacylglycerol O-acyltransferase 2)
- MOGAT3 (monoacylglycerol O-acyltransferase 3)
- MTTP (microsomal triglyceride transfer protein)
- P4HB (prolyl 4-hydroxylase subunit beta)
- PLB1 (phospholipase B1)
- PNLIP (pancreatic lipase)
- PNLIPRP1 (pancreatic lipase related protein 1)
- PNLIPRP2 (pancreatic lipase related protein 2 (gene/pseudogene))
- PNPLA3 (patatin like domain 3, 1-acylglycerol-3-phosphate O-acyltransferase)
- PNPLA4 (patatin like domain 4, phospholipase and triacylglycerol lipase)
- SLC27A1 (solute carrier family 27 member 1)
